serine-tRNA ligase complex
Drosophila melanogaster, Gene Ontology annotations

A heterodimeric enzyme complex that catalyzes the ligation of serine to tRNA(Ser), forming L-seryl-tRNA(Ser).

Identifier: GO:0140715
Parent terms: is a catalytic complex
Aspect: cellular component
Evidence codes: IPI physical interaction

Genes annotated directly (2):
- SerRS-m (Seryl-tRNA synthetase, mitochondrial): part of, IPI with Slimp PMID:30943413
- Slimp (Seryl-tRNA synthetase-like insect mitochondrial protein): part of, IPI with Slimp PMID:30943413
